Chronic Kidney Disease, Stage III
Homo sapiens, Enrichr library PheWeb 2019

Set type: genes mapped to variants associated with a trait
Resource: http://pheweb.sph.umich.edu/

Genes (23):
ZNF260 EBF1 CPAMD8 ABCC4 RFC3 BUB3 RBM43 ARL8B ZNF566 IPCEF1 TNFAIP2 FAM174B NOX4 BCL11B CACNG3 BCOR SLC35B3 ADCYAP1 BCL11A TMPRSS11E KCNH8 MATN1 DPP6
